# autoimmune pancreatitis

Organism: Mus musculus
Source: Alliance of Genome Resources disease annotations
Evidence codes: IEA electronic annotation

An autoimmune disease of endocrine system that is located in the pancreas.

Associated genes (2):
- Ca2 (carbonic anhydrase 2): implicated via orthology, IEA based on CA2 (Hsa)
- H2-Ab1 (histocompatibility 2, class II antigen A, beta 1): implicated via orthology, IEA based on HLA-DQB1 (Hsa)

Identifier: DOID:0040091
Synonyms: Idiopathic Duct-centric Pancreatitis; IgG4-related Pancreatitis
Parent terms: is a chronic pancreatitis; is a autoimmune disease of endocrine system
